SP2 (Sp2 transcription factor)
Homo sapiens, ChIP-Atlas target genes

Method: ChIP-seq peaks within 1 kb of the transcription start site, averaged over public experiments; at most 1,000 genes are listed

Genes ranked by mean peak score (1000):
AK2, ATP5F1B, ABHD2, TRAF2, CENPA, INPP5B, FLAD1, TMEM160, PRKACA, PROSER3, HSPB6, ZSWIM1, TOM1L2, DRC3, SPRYD3, ARRDC4, TEPSIN, NDUFAF8, FBH1, ANKRD16, PWWP2A, KAT7, ZSWIM4, TDRKH, TCERG1,
RFX2, GATAD2A, MAF1, CEP131, NFATC2IP, CANX, TRAFD1, PODNL1, DCAF15, DNM2, MTOR, RAB3A, NLK, RBM27, ZFYVE21, XRCC3, KANSL1, BPGM, TSACC, CCT3, DCAF7, ZSWIM3, ACOT8, GPR108, RAB5B,
TOP2A, ZNF691, ARL17B, ARL17A, ZNF77, SLC25A25, NAIF1, ALKBH7, KDM4B, FAAP24, CEP89, ZNF574, NF2, TMEM53, ARMH1, RPL18A, HYCC1, ABCB8, WBP11, C12orf60, KCNAB2, ZSCAN32, ZNF174, LAMTOR4, PRRC2B,
H2AZ2, INTS3, LRCH4, FBXO24, KCTD2, HOMEZ, ATP5PD, TOM1, JUP, STPG1, NIPAL3, MRTFA, FYN, RFWD3, PABPN1, RBM42, PRADC1, CCT7, SPAG7, ACAP2, GLCCI1, EIF5, JPT1, GLRX5, DDX19B,
AARS1, SPATC1L, FAM156A, TPCN1, DRC10, MSMO1, TUBB4B, ACTL6A, CCNL2, JPT2, ATG9A, ANKZF1, ZSCAN20, SLC26A2, DROSHA, C5orf22, EVI5L, ORC2, PDP2, COQ8A, HBP1, MTMR12, SCAI, LOC101927572, ALKBH6,
BBS12, ISOC2, RAB11B, FAM117A, GID4, ATPAF2, RRN3, SHKBP1, SARNP, ORMDL2, DNAJB5, COPZ1, STT3A, RGS9BP, ANKRD27, MEAK7, MAGI3, CHD8, PCYOX1L, HNRNPC, MPV17L2, ATF7-NPFF, ATF7, CCDC137, SLC25A42,
ZNF654, CGGBP1, TTBK2, FICD, SDF2L1, MRPL28, HDGFL2, HGS, ARL16, RSBN1L, LINC02210-CRHR1, ACTR1A, MRPL34, ABHD8, SPC24, RNF34, DCTN4, PGD, RFX1, KIF1B, ELAC2, SP2, DDA1, ZNF774, STK40,
RAB4B, ZBTB3, MTFR2, PIN1, TMTC4, ZNF687, CHAF1A, MIIP, YWHAQ, DDX49, COPE, ERCC1, LTN1, PPP2R5A, USF3, YJU2B, CIC, NEMP1, YJU2, DDOST, TCF3, NSDHL, CETN2, ATP5MC1, DOLPP1,
STK11, NUMB, MYH10, PDK2, GOLPH3L, RAB5C, GTPBP1, CYB5A, ATP7B, ALG11, KMT5A, CCDC61, RPUSD3, TBP, PSMB1, ENSA, CHLSN, SAP30L, TESK2, DAPK3, ERCC2, UBXN6, OSBP, KAT6B, BCAS3,
ZNF436, CEP68, SAMTOR, PDXP, FAM76A, AP2A1, GNA12, HSPA5, PLPBP, TNRC6B, EIF4A1, TMEM94, FAM222B, RPLP0, HIBADH, ANKRD54, ANKRD39, TMEM38A, SMIM7, ABCA7, MAPK7, B9D1, LIN37, HMGCS1, RAB40B,
PACSIN2, INTS4, FRYL, SNRNP25, POLR3K, KANK3, CHD6, WBP1L, TRAPPC11, RWDD4, SFPQ, XRCC4, TMEM167A, GATAD2B, C22orf39, TMEM45A, MSANTD4, GBF1, DIAPH3, PDCD11, ATP5MK, YIF1A, VCP, IP6K1, HACL1,
BTD, ZC3H6, RTN4, NFE2L1, MPZL1, MDC1, NOL6, BRPF3, PGAP2, KHSRP, AEN, TP53BP1, LMTK2, RUVBL2, GYS1, TXNL4B, DHX38, MRPL37, CYB5R5, TICRR, OGFOD1, NUDT21, NGDN, ZNF599, OTUB2,
TSPAN15, ZNF143, SP1, CEP85, UVRAG, SLX1B, SLX1A, BOLA2B, BOLA2, STIP1, SPSB3, CDR2, PEF1, TCF19, CCHCR1, PAF1, ATP5IF1, CALR, ZNF564, BCL2L1, HINFP, EHBP1, PC, ZNF768, ATP6AP1,
CYTH2, C5orf34, HEXIM2, FAM156B, YBX1, BOLA2-SMG1P6, MVD, ATP6AP2, SORT1, NR2C2, SLC39A3, SIRT2, NFKBIB, MANF, ACTR2, PNKD, AAMP, SLC25A3, KCTD5, CREBRF, TXNDC16, GPR137C, MCM3, XAB2, CDK5RAP3,
MARCHF2, TPD52L2, DDX39A, HLTF, WDR70, POLD2, ZNF493, FER, CAMTA1, PPIA, KANSL2, LENG1, TMA7, CCDC51, SH2B1, ZNF555, ANP32E, NUCB2, CALU, EIF2AK3, TMEM218, RAB8A, MLH1, EPM2AIP1, PGK1,
PDE6D, COPS7B, SPTLC2, KHDC4, MAML1, BLM, TPRN, HNRNPR, DNAAF3, ZNF724, BRIP1, STAT3, LRRC45, CENPX, CDC25A, WASF2, NUDC, ZNF44, CFAP20, TMEM205, CCDC159, GRPEL1, G3BP1, PPP1R3F, MRPS33,
OSBPL2, CREB3L2, TOMM40, SELENOI, ADGRF3, SARS2, MRPS12, FHIT, ANP32A, TYK2, CEP20, MTMR14, SPRING1, RNFT2, AKTIP, MPHOSPH8, DCBLD2, KMT5C, RPN2, MROH8, CIT, CYLD, TCP1, MRPL18, ZBTB9,
PRPF8, ZNF443, TROAP, TSTD2, NCBP1, TSLIG3C, OS9, RUVBL1, TUFM, ZDHHC9, RARS2, ORC3, SNRPE, PRDM7, PPP2R5E, ZBTB18, VEZT, FGD6, STARD3NL, ZNF875, ADRM1, ACYP1, ALKBH5, ENO1, YPEL2,
NBR1, DLGAP5, MTRR, FASTKD3, EIF1, NARF, FRMD5, HAPSTR1, ZNF211, ZMYM5, MVK, PCLAF, MLLT1, PARS2, TANGO2, ARVCF, SLC25A28, ERI3, ENTPD7, RPS6KA5, DGLUCY, TBCCD1, GOT1, HNRNPL, SLC25A19,
WDR25, WARS1, CHCHD2, TBC1D10B, MYL11, CKAP2L, PPFIBP1, MED7, RRBP1, STARD5, ZNF251, TTC23, LRRC28, PNPO, SIVA1, MED30, CDC25C, LRRC47, ARHGAP19, POLRMT, SGO2, SAXO6, MEGF8, HSF2, CASP8AP2,
PCNX3, ZNF250, PSMA5, PGP, SLF2, LMBR1L, ZNF543, GET3, PHPT1, TIMM10, RGMB, PYCR2, LCA5, HNRNPAB, SZT2, MED8, MAP3K3, SAMM50, RPL13A, DPY19L3, RBM14-RBM4, RBM14, FAM32A, SF3B5, OGDH,
TECPR1, ITSN1, CRYZL1, USP16, PARD6B, DHODH, KATNB1, ELMO2, DNAJC14, EIF2B2, PIGM, MACO1, UTP6, PAAF1, COA4, BUB3, NUDT16, ARL14EP, MON1B, TPRKB, OPA3, SLC38A12, NAT9, MYH9, ZNF138,
UGP2, RHPN1, RMI2, SMDT1, RPS7, CHCHD3, UGGT1, LMAN2L, TMEM60, PHTF2, DCUN1D4, TTLL5, ERG28, WFS1, KCTD9, CDCA2, RMI1, HNRNPK, DPP3, BAZ1B, VAMP1, MCM5, CDC20, VBP1, MTF1,
SLC30A6, CNOT1, TMEM161A, EDF1, FANCF, WDR81, LSM4, RTRAF, METTL13, TMEM9, CNOT3, PLCL1, STX5, AMD1, SWSAP1, COPS4, COQ7, MXD4, ADPRS, TULP3, ANKHD1-EIF4EBP3, ANKHD1, TOMM40L, MATCAP1, LAPTM4A,
PTBP1, SFXN5, CCNF, TPRG1L, SEC31A, PPM1K, ETV5, BRIX1, EXOC4, PANK2, ZNF48, ZMYM2, TYW1B, NUFIP2, TFB1M, TNKS, STAT2, PRC1, NCOA2, UBALD2, HNRNPLL, LZTFL1, DHX8, NEU1, CDC50A,
MORC2, CAT, KLF5, HIBCH, KATNIP, GTF3C1, EPHB3, ARHGEF18, NCK1, PHB2, MSH2, KLHL25, RPE, CNNM2, MAP3K14, RPS20, NOC3L, PSMB7, MTR, PLA2G15, ZFAND4, NSMCE1, ZNF202, RPS15, CDKN3,
SELENOO, GGCT, IVD, SLC15A4, GNAI2, KIFC1, IMMP1L, ELP4, IL6ST, MSTO1, ZNF16, TARS1, UMAD1, RAD54L, TMEM184C, TOP2B, TRIM35, PTK2B, PRICKLE4, FRS3, KDM6A, NR3C2, CEP164, PDIA6, ZDHHC13,
UNG, HS3ST3B1, FMNL3, PRMT1, TRAF7, ZNF419, ETF1, CCDC15, DCLRE1B, AP4B1, ZBTB8B, PRR13, COQ8B, COPS7A, ZNF823, IFI27L1, DDX24, COX8A, TSLIG1, RBBP4, SPHK2, SCO1, ADPRM, LMAN2, PCBP2,
TIMM44, ROGDI, STARD7, C19orf53, ZCCHC17, SNRNP40, GRK6, NFYC, TMEM170A, DAZAP2, ERAP1, DUSP7, AFG2B, GATM, RNF5, MTMR4, AGPAT1, ITFG2, TBCE, AP3M2, KDM4A, HGH1, KIF22, ERICH1, TRIM9,
PI4K2A, SND1, GOLGB1, NXT1, WIPI1, TTC13, RBX1, RPL36AL, MGAT2, PMF1-BGLAP, PMF1, PLD3, C19orf47, MRPL4, TECR, SKA2, PRR11, DNAJB1, CIPC, SP3, CEP152, KPNB1, ZCCHC14, EIF2S1, ATP6V1D,
CEBPG, HERC3, CYB5B, RPS3A, NCBP3, SPC25, SKIC2, NELFE, ABL1, WDCP, NUF2, FOXK2, PRPF40A, ARL6IP6, JRK, TFB2M, CNST, FKBP5, TRIM45, HDAC11, YWHAB, ZWINT, MAT2B, MIEF2, CREB3L3,
LUC7L2, TTF2, THAP9, ZNF773, ARAF, TBPL1, ZNF8, ZRANB3, R3HDM1, UBP1, MPRIP, SCAMP2, RNF13, STOML1, RER1, MORN1, SEL1L, POLR1D, LNX2, TMEM97, ZNF57, DENND4A, NKIRAS2, ARL4A, NUDT2,
KIF24, EPB41, BBX, HNRNPA1, CBX5, LAS1L, RCN2, NACA, ZNF3, FAM185A, NDUFS8, MXD1, GLCE, IER5L, ZNF709, DPH2, SFXN3, PDZD7, WDR45, PLEKHH2, PSMD11, ZNF430, HRAS, RRAGC, UBE2C,
RSPRY1, PSME3IP1, CNPY3, GTPBP4, FBRS, PAIP2B, CENPM, CDC23, WASF3, DPH7, SCAF8, METTL9, TMUB2, VPS4B, SF3B2, SRP14, HSCB, CHEK2, GOLIM4, ZNF696, ZNF66, RRP9, PARP3, MTRFR, ZNF91,
BSDC1, MEGF9, PPP3CA, SESN1, ZNF17, ATG101, SMIM26, NIP7, COG8, OSBPL3, WDR6, SAMD4B, DHCR7, TYW1, SBDS, DNAAF8, ANKS3, COX7A2, CBX8, ARL6IP1, C9orf85, ABHD17B, CTTNBP2NL, ZNF776, DNAL4,
ARL13B, NDUFB7, SUN1, GTF3C5, PLIN3, ME2, RBM4, BFAR, ZKSCAN5, SEPHS2, PPP2R2D, RPS6, UTP23, MARCHF3, ZNF548, RAB5IF, SOCS5, ZNF805, ZNF775, SNRPA, KBTBD3, ACTMAP, AASDHPPT, ACTR1B, TMCC2,
SETD5, WHAMM, AGFG2, COX14, APMAP, ONECUT2, INCENP, LENG8, XPO1, CALR3, C19orf44, RAD51AP1, FERRY3, TOX4, RAB2B, RALGPS1, FBXO8, CEP44, DIDO1, ZFTRAF1, GPR137, MSH5, EFCAB11, DCAKD, PNN,
NABP2, PMS1, ORMDL1, ACTN1, SLC38A10, ANAPC15, ECSIT, CS, TIMM17A, GTF2IRD2B, FAM161A, TUSC2, MAP4, DNAJC7, ZDHHC12, LMCD1, ZNF324B, GTPBP3, PCNA, INIP, NMT1, NRL, DCAF11, WDR59, UPRT,
GALNT18, AKAP13, BABAM1, COG3, POLR3A, ZC3H10, GPR158, MECP2, TRAIP, RHOT2, FNBP4, PPM1B, MAST4, ANAPC11, ALYREF, SCYL3, MRPL12, CYP2R1, NFIA, ASF1B, SEC11A, MRPS10, TIGD3, COPS3, RIMOC1,
HIPK1, POLQ, PCNP, GINS2, ZNF547, TRAPPC2B, THOC5, PSMC3IP, ZNF584, GPX4, AKAP8, UBE2Z, MCM7, AP4M1, FLYWCH2, CTPS1, DBP, SRP19, PRDM11, PKNOX1, DCTN3, PJA2, AP3D1, ZBTB7B, PCNT
